DEOXYVASICINONE
Homo sapiens, DGIdb

Targets (11):
- ALOX15 (arachidonate 15-lipoxygenase): DTC
- BAZ2B (bromodomain adjacent to zinc finger domain 2B): DTC
- CYP1A2 (cytochrome P450 family 1 subfamily A member 2): DTC
- HKDC1 (hexokinase domain containing 1): DTC
- IDH1 (isocitrate dehydrogenase (NADP(+)) 1): DTC
- KDM4A (lysine demethylase 4A): DTC
- KDM4E (lysine demethylase 4E): DTC
- L3MBTL1 (L3MBTL histone methyl-lysine binding protein 1): DTC
- POLI (DNA polymerase iota): DTC
- TDP1 (tyrosyl-DNA phosphodiesterase 1): DTC
- WRN (WRN RecQ like helicase): DTC
